Organism: Homo sapiens
Source: MSigDB 2026.2.Hs, GO biological process

Members (14):
CD74, CD81, CD86, DENND1B, IL18, IL4, IL6, NLRP3, NOD2, PRKCZ, RARA, RSAD2, TNFSF4, XCL1

Set: GOBP_POSITIVE_REGULATION_OF_TYPE_2_IMMUNE_RESPONSE
positive regulation of type 2 immune response
Exact source: GO:0002830
